Organism: Arabidopsis thaliana
Source: Gene Ontology annotations
Aspect: biological process
Evidence codes: IDA direct assay

Genes annotated directly (2):
- NSI (nuclear shuttle interacting): involved in, IDA PMID:25250906
- OMT1 (O-methyltransferase 1): involved in, IDA PMID:25250906

GO term: serotonin metabolic process
The chemical reactions and pathways involving serotonin (5-hydroxytryptamine), a monoamine neurotransmitter occurring in the peripheral and central nervous systems, also having hormonal properties.
Identifier: GO:0042428
Synonyms: serotonin metabolism
Parent terms: is a phenol-containing compound metabolic process; is a indole-containing compound metabolic process
